growing cell tip
Mus musculus, Gene Ontology annotations

The region at either end of the longest axis of a cylindrical or elongated cell, where polarized growth occurs.

Identifier: GO:0035838
Synonyms: growing cell end
Parent terms: is a site of polarized growth; is a cell tip
Child terms with annotated genes: new growing cell tip (2)
Aspect: cellular component
Evidence codes: ISO sequence orthology; ISS sequence or structural similarity

Genes annotated directly (1):
- Pi4k2a (phosphatidylinositol 4-kinase type 2 alpha): located in, ISS; ISO

Further genes annotated to more specific terms (2):
- Grm6 (glutamate receptor, metabotropic 6)
- Trpm1 (transient receptor potential cation channel, subfamily M, member 1)
